# GABRA3

Organism: Homo sapiens
Source: miEAA, miRTarBase mature

microRNAs (3):
- hsa-miR-5692a
- hsa-miR-26b-5p
- hsa-miR-34c-5p
